# ZNF175 (zinc finger protein 175)

Organism: Homo sapiens
Source: ChEA3 tissue library, osteoblast
Content: genes co-expressed with the factor in samples of this tissue

Co-expressed genes (300):
DCBLD2, NR3C2, HGD, SMCO3, RP11-261B23.1, EPGN, CXCL9, PTPRB, PGAM1P1, CYB561A3, KRTAP2-3, RP11-403F21.4, SERPINA9, AC009518.3, OR9I2P, DNAH5, IL36B, PLA2G15, AC018512.1, CTD-2049O17.1, RP11-210L7.1, AC063979.1, ALG1L14P, APOOP4, ARF4P4,
ASH2LP1, B4GALNT2P1, BNIP3P23, CCNHP1, CFTRP1, MRPS35P2, MTCYBP11, NDUFS5P2, OR13C5, OR2L6P, OR2V1, OR5H7P, RBM48P1, RP11-265D20.1, RP11-325O24.1, RP11-342A23.1, RP11-440D17.2, RP11-585K6.2, RP11-856M7.7, COL6A6, OOSP1, OSTM1, TFEC, CFL1P7, CTD-2309H9.4,
GSTA11P, QTRT1P1, RP11-790I12.4, TRBV24OR9-2, CLEC19A, DCDC2C, IL36RN, RP13-977E11.1, C3orf85, FBXL16, TRBV30, LACTB, VDAC1P10, RP11-383B24.3, NT5C1B, RP11-84O12.3, MTND4P5, GPR27, CNOT4P1, RP11-419M24.4, RP11-109G23.1, STOX2, MEMO1P4, CUBNP2, SPRR2A,
NAP1L2, SPANXN3, HTR2C, PNLIPRP3, CYLD, CD36, KRTAP2-4, HSPD1P14, MORC1, CTD-2320J21.1, RALA, RP11-407A16.1, SCIN, KCTD4, SLC45A2, GUCA1C, MTHFD2P3, SOX17, SERPINB2, RP11-521D12.4, RP11-241F15.9, PNPLA3, VIPR1, AKR1C5P, RP11-151H2.1,
CEACAMP7, RP11-529A4.4, RAP1GAP, RP11-299H22.3, TMEM178B, SERPINA12, MPZL3, GIPC2, OOSP2, KCNA3, RP11-747H12.1, SLC9A7, PRNP, CYLC1, MTATP6P31, OR4C15, RP11-131O15.2, LRRN3, AC010731.4, IL36A, ODAPH, DIRC1, MTCO3P24, RP1-253B10.1, SUPT20HL2,
HMGB3P8, PTPRR, SLC6A1, TRIM51HP, DBX1, AC009237.17, AC009238.7, CYP11B2, FNDC4, CYB5R1, OR5BA1P, ITGA2, MUC7, ADAMDEC1, RP11-126O22.5, SOD1P2, CCRL2, SOD1P3, THEM7P, ATP6V1H, PIGV, EEF1A1P31, PADI1, MAPRE3, GNPTAB,
CEACAMP10, RPL17P12, MYCT1, HAS3, ADGRF4, ENTHD1, AC073135.7, SEPTIN14P13, SEPTIN14P3, SEPT14P9, VPS53, SLC25A3P1, FOLR3, MOSPD1, IMMP1LP2, ZPR1P1, ACVR1C, ANKRD34B, TSPAN13, OR4A16, FTH1P6, SIGLEC18P, RPL23AP93, HDAC9, HSF2BP,
HKDC1, ASAH1, ATP2C1, SMYD3, ATP8A2, KIF1A, ITGB1, FCGR1BP, CTD-2028E8.1, DDX39BP2, ANKRD1, AC023347.2, DUSP3, SPRN, LRIF1, PAPSS2, SLC11A2, CDH10, RP11-93L14.1, AC073387.2, LIMK2, MGAM, NXF3, PHOSPHO1, PLCB4,
EPHX4, RFLNA, TM4SF19, KCTD8, AK3P5, MCFD2, NANOGP7, ZNF229, RP3-455H14.1, SIGLEC9, VN1R48P, RNF128, RRAGD, LRTM1, SIGLEC15, RP11-178H8.3, DYNC1I1, CEACAMP11, ATP6V0E1, SNX10, ITGB3, ARMH4, NLRC4, ZNF432, DNAJB4,
BLCAP, ANKRD42, RP11-564P9.1, E2F7, RP11-93O17.2, FRG2MP, OR13G1, HCN4, SULT4A1, SELENOT, CDHR1, PPM1N, KRTAP5-4, RP11-336N8.4, HSDL1, OR2L13, CDH19, CAMK2B, RSL24D1P9, KRTAP4-9, UBTFL6, BCL10, BP-21264C1.1, IL1RAPL1, DLG1,
GRIA4, AF146191.1, TRAV29DV5, HMGN1P14, SLC17A6, P2RY10, PGAM1P4, RXFP3, SIGLEC6, RPL35AP19, CPED1, RPS3AP46, BATF, MINAR2, ADAMTS18, EDN1, TREML4, AC003958.1, KRT41P, RSPH1, GRM3, HS3ST2, CDS1, JKAMP, EGF,
PPFIA1, MFSD1, CCND1, HAO1, DORIP1, KRT79, CTAGE1, RP5-828K20.1, B4GALT6, DUSP26, GPR35, ADGRB1, LONRF2, POU3F3, RP11-72M10.4, FGF8, SARAF, CACNG7, GNAT3, ADAM21, TMEM63B, LCP1, MTHFD2P1, NXNP1, FANK1
